Organism: Mus musculus
Source: Enrichr library MGI Mammalian Phenotype Level 4 2024
Set type: genes associated with a phenotype
Resource: http://www.informatics.jax.org/

Genes (16):
Fkrp Pax7 Mustn1 Stim1 Cryab Ifng Zfp106 Sgcd Myf5 Lmna Sgca Mmp14 Dmd Barx2 Dysf Cebpb

Set: Skeletal Muscle Fibrosis MP:0009419
